Organism: Homo sapiens
Source: ChEA3 tissue library, other lower GI
Content: genes co-expressed with the factor in samples of this tissue

Co-expressed genes (300):
ZNF562, BAZ2B, TTC7B, FGF13, GALR1, ADGRV1, SMAD2, KLRD1, CCDC171, KYNU, LCLAT1, KCNB1, SPICE1, NOPCHAP1, RP11-124L9.2, AC008072.1, BPTF, CHD2, KMT2A, ANKRD36, EXOSC6, EFHC1, INTS6, ERVW-1, THADA,
HELB, GLB1L3, RPAP2, CCDC30, POU5F2, DOCK7, ZNF471, MBD5, NCOR1, CLN5, CTD-2554C21.2, NOTCH2NLA, ZNF121, MYO9A, GADL1, ADAM32, CPLANE1, CCDC125, SPATA6L, ZC3H14, TNRC6B, MGA, OPRM1, KDM5A, CCDC122,
CFAP69, ANKRD36C, KMT2C, ZNF445, ZNF268, NEGR1, ANKLE1, CFLAR, ALMS1, ZNF333, CHD6, MTAP, SZT2, BOD1L1, WTIP, INTU, TIGD1, PRRC2C, SMG1, AP000769.1, PSMD10P1, FBXO15, SON, SACK1A, PPFIBP1,
BIRC6, DDX18P5, SBF2, RP11-274J7.3, GAPVD1, IGFL4, SLFN12L, RP11-393I2.2, TAS2R3, MIPOL1, TDP1, CRLF3, HNRNPA1P54, CYP46A1, MTRNR2L1, RP11-455G16.1, GOLGA2P5, AKR1B15, SMG1P3, LHFPL5, ZNF460, SNRPGP18, RALGAPA1, TAS2R30, RP11-631M6.3,
PTK2, USP8, B3GALNT2, LRRC37A2, C8orf34, UTRN, CYB5R4, TMEM14EP, RP11-453N18.1, ZNF808, TFPI, AL023806.1, MYCBP2, SHPRH, AC096921.2, RP11-631M21.7, UNC80, ZBED6, GON4L, ZNF292, ESR2, GDAP2, CCDC169, ZNF264, ZNF451,
WDFY3, NAALADL2, MED13L, PHF20L1, HERC1, CDKL5, BRD10, ARID1B, MARK2P8, ZNF26, RP11-329J18.4, RP11-539G18.1, MACF1, VPS13D, PHF3, DDHD1, TPH2, ASH1L, MYLK3, KMT2E, AVL9, KIAA0825, ZNF280D, SRD5A1, MMS22L,
TEX9, AC124312.1, B4GALNT2, RAD17P2, USP34, GNAI3, UBR5, SHOC1, EYA3, ARIH1, RP11-39E3.5, RNF138P1, FRK, TBC1D32, RGPD5, DDX18P1, LRRC37A4P, HOOK3, ASB3, ZC3H11D, BDP1, ZNF329, ATXN3, RPL36AP41, PDE6A,
RP11-474L11.5, RP11-829H16.5, AC092881.1, RP11-157K17.5, KIAA1328, MDN1, MDM4, SETD5, RP4-620E11.4, RP11-182I10.2, RP11-351O1.4, C4BPB, RP11-484L7.2, PRDM7, LRRTM2, NXNL2, FAM241A, TTC17, NFX1, LRIG2, CCDC144BP, CTC-250P20.1, RP11-680L20.1, CCDC144A, TAS2R13,
PCM1, CHD9, FSIP2, RP11-775J23.2, RPL13P4, SYNE2, RP1-37M3.8, SMG1P1, PDHA1P1, RP11-402L5.2, PATJ, VPS13C, TET2, CCDC90B, TPR, RP11-214J9.1, TRAPPC3L, ZBTB37, SLC2A3P4, BLTP1, RP11-749H20.3, PBRM1, AKAP9, SRMP2, ATP6V1G1P4,
ZNF772, ZNF141, GOLGB1, RP11-677M14.6, SENP5, VPS13B, USP17L7, CDK12, CDC42EP3P1, PIK3C3, ZNF347, KANSL1, RP4-591B8.2, ZNF442, SCART1, PRDM5, FBXL20, KIAA1958, TLK2, RP11-315D13.1, ALPK1, TMCC1, FBXL2, ZNF37A, NBPF19,
STARD9, SPTLC3, AC006994.1, PLCB1, EFCAB6, HMBOX1, UBE2CP1, DYNC2H1, PHB1P2, SETP10, CHRM5, CXCR6, RBM15, PHF14, RP11-21M7.2, AC002543.2, RP1-76C18.1, AKAP13, RP11-330C7.3, SETD2, RDH16, RAB11FIP1P1, CPSF2, TAS2R18P, RP11-767L7.2,
HECTD4, RP11-211A18.1, TMEM182, RP11-95I19.2, RP11-536C10.3, BMP2KL, CTD-2381F24.1, ASTN2, RNF213, TOGARAM1, CDK13, SPG11, ZNF670-ZNF695, IGFL2, RP11-9J18.1, RTTN, FNDC3B, RP11-180P8.4, ADGRA3, AP002962.1, TMC2, TUT7, SMG1P5, CHCHD4P5, ARHGEF12

Transcription factor: KAT7 (lysine acetyltransferase 7)
